Organism: Homo sapiens
Source: KEA3, ARCHS4.coexp library
Content: genes co-expressed with the kinase across public RNA-seq samples

Co-expressed genes (300):
ABCA7 ABTB1 ACAP1 ADA2 ADAM8 ADCY7 ADGRE1 ADGRE2 ADGRE3 ADGRE5 ADGRG3 AKNA ALOX5 ANKRD13D AOAH AP5B1 APBB1IP APOBEC3A APOBR APOL6 AQP9 ARAP1 ARHGAP25 ARHGAP27 ARHGAP30
ARHGAP4 ARHGAP42P4 ARHGAP45 ARHGAP9 ARHGEF1 ARPC1B ARRB2 ATG16L2 BST1 BTN3A1 C5AR1 C5AR2 CARD8 CASP1 CASP4 CCDC88B CCR1 CCR2 CD300LB CD37 CD53 CEACAM3 CFLAR CFP CHST15
CLEC12A CLEC4D CLEC4E CLEC7A CORO1A COTL1 CPPED1 CR1 CSF2RB CSF3R CTSS CXCR1 CXCR2 CYBA CYBB CYP4F3 CYTH1 CYTH4 DDX60L DENND3 DOCK2 DOCK8 DOK3 DPEP2 DYSF
EFHD2 EHBP1L1 EPSTI1 EVI2B FAM157A FAM78A FCAR FCGR2C FCGR3A FCGR3B FCN1 FFAR2 FGD2 FGD3 FGL2 FGR FMNL1 FPR1 FPR2 FRAT1 FRAT2 FUT7 FYB1 GBP2 GCA
GIMAP8 GLIPR2 GLT1D1 GMFG GMIP GNAI2 GPSM3 GRK2 GRK6 HCG27 HCK HCLS1 HK3 HLA-A HLA-B HLA-C HLA-E HRH2 HSH2D HTT ICAM3 IFI35 IFITM2 IGSF6 IL10RA
IL10RB IL17RA IL4R IL6R INPP5D IRAK3 IRF1 IRF2 IRF9 ITGAL ITGAX ITGB2 JAML KCNE3 KLF2 LAPTM5 LCP1 LCP2 LGALS9 LILRA1 LILRA2 LILRA3 LILRA5 LILRA6 LILRB1
LILRB2 LILRB3 LIMD2 LITAF LRRC25 LRRK2 LSP1 LST1 LYN MAP3K3 MCL1 MEFV MMP25 MNDA MOB3A MPEG1 MSANTD1 MSRB1 MX2 MXD1 MYD88 MYO1F MYO1G NADK NAGK
NAIP NAMPT NBEAL2 NCF1 NCF1B NCF1C NCF2 NCF4 NFAM1 NHSL2 NIBAN1 NLRC4 NLRC5 NLRP12 NOD2 OAS1 OSCAR P2RY13 PADI4 PARP10 PARVG PIK3CD PIK3R5 PILRA PLBD1
PLCB2 PLEKHO2 PLXNC1 PPM1F PPM1M PPP1R18 PRAM1 PRKCD PRKD2 PROK2 PSD4 PSTPIP1 PTAFR PTPN6 PTPRC PTPRJ PUS3 R3HDM4 RAC2 RARA RASAL3 RASGRP2 RASGRP4 RASSF2 RASSF5
RGS12 RGS14 RGS19 RHOG RIN3 RIPOR2 RNF149 RNF166 RPS6KA1 S100A9 S1PR4 SAP25 SBNO2 SECTM1 SELL SELPLG SEMA4D SH3BP2 SHKBP1 SIGLEC10 SIGLEC14 SIGLEC5 SIGLEC9 SIPA1 SIRPB1
SIRPB2 SLC12A9 SLC43A2 SLC7A7 SMAP2 SP110 SPI1 SSH2 STAT5B STAT6 STK10 STX11 STXBP2 SYK TAGAP TAP1 TBC1D10C TBXAS1 TCIRG1 TFEB TGFB1 THEMIS2 TLR1 TLR2 TLR4
TLR6 TLR8 TMEM154 TNFRSF10C TNFRSF1A TNFRSF1B TRANK1 TREM1 TRIM22 TRIM38 TXNIP TYMP TYROBP UNC13D UNC93B1 VASP VAV1 VN1R93P VNN2 WAS WIPF1 XPO6 ZDHHC18 ZNF276 ZNF467

Kinase: MLKL (mixed lineage kinase domain like pseudokinase)
